GO term: adenosine transport
Species: Dictyostelium discoideum
Database: Gene Ontology annotations
Description: The directed movement of adenosine, adenine riboside, into, out of or within a cell, or between cells, by means of some agent such as a transporter or pore.
Identifier: GO:0032238
Parent terms: is a nucleoside transport
Aspect: biological process
Evidence codes: IGI genetic interaction

Genes annotated directly (3):
- DDB_G0283439 (equilibrative nucleoside transporter family protein): involved in, IGI with DDB_G0281515, DDB_G0281513 PMID:39207736
- DDB_G0281515 (equilibrative nucleoside transporter family protein): involved in, IGI with DDB_G0283439, DDB_G0281513 PMID:39207736
- DDB_G0281513 (equilibrative nucleoside transporter family protein): involved in, IGI with DDB_G0283439, DDB_G0281515 PMID:39207736
